Organism: Homo sapiens
Source: DISEASES (Jensen lab), knowledge channel; confidence from 1 to 5

Genes annotated directly: confidence 5, MedlinePlus (6):
- PNPO (pyridoxamine 5'-phosphate oxidase)
- TCN2 (transcobalamin 2)
- SLC46A1 (solute carrier family 46 member 1)
- FTCD (formimidoyltransferase cyclodeaminase)
- TTPA (alpha tocopherol transfer protein)
- FOLR1 (folate receptor alpha)

Term: vitamin metabolic disorder
An inherited metabolic disorder resulting from a deficiency in vitamin or vitamin cofactor transport or metabolism.
Identifier: DOID:0050718
Parent terms: is a inherited metabolic disorder
Child terms with annotated genes: cerebral folate receptor alpha deficiency (1); vitamin B12 deficiency (1); familial isolated deficiency of vitamin E (1); pyridoxamine 5'-phosphate oxidase deficiency (1); hereditary folate malabsorption (1); glutamate formiminotransferase deficiency (1)
